Organism: Homo sapiens
Source: GenCC gene-disease validity submissions

Genes (3):
- HBA1 (hemoglobin subunit alpha 1): moderate (autosomal dominant, ClinGen) PMID:108887 PMID:902765
- HBA2 (hemoglobin subunit alpha 2): limited (autosomal dominant, ClinGen) PMID:2606724 PMID:5639009
- HBB (hemoglobin subunit beta): definitive (autosomal dominant, ClinGen) PMID:3781864 PMID:6644819

Disease: unstable hemoglobin disease
Identifier: MONDO:0020459
